negative regulation of microtubule depolymerization (GO:0007026)
Mus musculus, miEAA, GO Annotations indirect mature

microRNAs (88):
- mmu-let-7a-5p
- mmu-let-7b-5p
- mmu-let-7c-5p
- mmu-let-7d-5p
- mmu-let-7e-5p
- mmu-let-7f-5p
- mmu-let-7g-5p
- mmu-let-7i-5p
- mmu-miR-101a-3p
- mmu-miR-101b-3p
- mmu-miR-1192
- mmu-miR-128-3p
- mmu-miR-129-5p
- mmu-miR-136-5p
- mmu-miR-143-5p
- mmu-miR-144-3p
- mmu-miR-146a-5p
- mmu-miR-15a-5p
- mmu-miR-17-5p
- mmu-miR-181a-5p
- mmu-miR-183-5p
- mmu-miR-185-5p
- mmu-miR-1896
- mmu-miR-1943-5p
- mmu-miR-1948-3p
- mmu-miR-1961
- mmu-miR-19b-3p
- mmu-miR-200b-3p
- mmu-miR-200c-3p
- mmu-miR-202-3p
- mmu-miR-205-5p
- mmu-miR-223-3p
- mmu-miR-24-3p
- mmu-miR-26a-5p
- mmu-miR-297a-5p
- mmu-miR-297b-3p
- mmu-miR-301b-3p
- mmu-miR-3064-5p
- mmu-miR-3065-5p
- mmu-miR-3085-3p
- mmu-miR-3087-3p
- mmu-miR-30e-5p
- mmu-miR-3100-3p
- mmu-miR-3113-5p
- mmu-miR-324-3p
- mmu-miR-329-3p
- mmu-miR-337-5p
- mmu-miR-340-5p
- mmu-miR-342-3p
- mmu-miR-344d-3p
- mmu-miR-344e-3p
- mmu-miR-3470a
- mmu-miR-3473a
- mmu-miR-3473c
- mmu-miR-34b-5p
- mmu-miR-362-3p
- mmu-miR-362-5p
- mmu-miR-369-3p
- mmu-miR-374b-5p
- mmu-miR-377-3p
- mmu-miR-410-3p
- mmu-miR-425-5p
- mmu-miR-429-3p
- mmu-miR-466a-3p
- mmu-miR-466d-3p
- mmu-miR-466e-3p
- mmu-miR-466f-3p
- mmu-miR-466i-3p
- mmu-miR-466l-3p
- mmu-miR-466n-3p
- mmu-miR-467g
- mmu-miR-495-3p
- mmu-miR-5101
- mmu-miR-5123
- mmu-miR-539-5p
- mmu-miR-541-5p
- mmu-miR-568
- mmu-miR-582-5p
- mmu-miR-669b-5p
- mmu-miR-669m-3p
- mmu-miR-677-5p
- mmu-miR-686
- mmu-miR-692
- mmu-miR-758-3p
- mmu-miR-7b-5p
- mmu-miR-882
- mmu-miR-9-5p
- mmu-miR-98-5p
